Generalized Thyroid Hormone Resistance
Homo sapiens, DisGeNET, curated associations

UMLS: C4722330
Class: Disease or Syndrome

Associated genes (4):
- THRB (thyroid hormone receptor beta): score 0.70; CTD, GENOMICS_ENGLAND; 3 papers
- THRA (thyroid hormone receptor alpha): score 0.40; GENOMICS_ENGLAND; 1 papers
- TSHR (thyroid stimulating hormone receptor): score 0.40; GENOMICS_ENGLAND; 1 papers
- TRHR (thyrotropin releasing hormone receptor): score 0.30; CTD; 1 papers
